microRNA set: GO0032609 interferon gamma production
Species: Homo sapiens
Database: miEAA, miRWalk GO mature

microRNAs (14):
- hsa-miR-21-5p
- hsa-miR-26b-5p
- hsa-miR-1-3p
- hsa-miR-130b-3p
- hsa-miR-301a-3p
- hsa-miR-148b-3p
- hsa-miR-93-5p
- hsa-let-7i-5p
- hsa-miR-130a-3p
- hsa-miR-532-5p
- hsa-miR-335-5p
- hsa-let-7i
- hsa-miR-106b-5p
- hsa-miR-146a-5p
